Gene list: Regulation of Cardiac Muscle Cell Membrane Repolarization (GO:0099623)
Species: Homo sapiens
Database: Enrichr library GO Biological Process 2026
Set type: genes annotated to a Gene Ontology biological process
Resource: http://www.geneontology.org/

Genes (22):
CACNA2D1 KCNE1 CACNA1D CAV3 KCNA5 FLNA SCN4B NOS1AP SCN5A KCNE4 SNTA1 NPPA KCNH2 SCN1B KCNH6 ANK2 KCNE2 KCNE5 AKAP9 KCNE3 GJA5 KCNQ1
